# sugar transmembrane transporter activity

Organism: Candida albicans SC5314
Source: Gene Ontology annotations
Aspect: molecular function
Evidence codes: ISS sequence or structural similarity

Enables the transfer of a sugar from one side of a membrane to the other. A sugar is any member of a class of sweet, water-soluble, crystallizable carbohydrates, which are the monosaccharides and smaller oligosaccharides.

Genes annotated directly (22):
- HGT5 (Hgt5p): enables, ISS PMID:19055746
- HGT17 (Hgt17p): enables, ISS PMID:19055746
- HGT2 (Hgt2p): enables, ISS PMID:19055746
- HGT20 (Hgt20p): enables, ISS PMID:19055746
- HGT14 (Hgt14p): enables, ISS PMID:19055746
- HGT8 (Hgt8p): enables, ISS PMID:19055746
- HGT1 (Hgt1p): enables, ISS PMID:19055746
- HGT16 (Hgt16p): enables, ISS PMID:19055746
- HGT12 (Hgt12p): enables, ISS PMID:19055746
- CAALFM_C112930CA (uncharacterized protein): enables, ISS PMID:19055746
- MAL31 (maltose permease): enables, ISS PMID:19055746
- ITR1 (myo-inositol transporter): enables, ISS PMID:19055746
- HGT7 (Hgt7p): enables, ISS PMID:19055746
- HXT5 (Hxt5p): enables, ISS PMID:19055746
- HGT18 (Hgt18p): enables, ISS PMID:19055746
- HGT9 (Hgt9p): enables, ISS PMID:19055746
- HGT6 (hexose transporter): enables, ISS PMID:19055746
- HGT19 (Hgt19p): enables, ISS PMID:19055746
- HGT3 (Hgt3p): enables, ISS PMID:19055746
- HGT13 (Hgt13p): enables, ISS PMID:19055746
- HGT10 (glucose-inactivated glycerol proton symporter): enables, ISS PMID:19055746
- HGT4 (glucose sensor): enables, ISS PMID:19055746

Further genes annotated to more specific terms (3):
CAALFM_C209280CA, NAG3, NAG4

Identifier: GO:0051119
Parent terms: is a carbohydrate transmembrane transporter activity
Child terms with annotated genes: monosaccharide transmembrane transporter activity (23)
